TG(20:3n6/22:6(4Z,7Z,10Z,13Z,16Z,19Z)/18:4(6Z,9Z,12Z,15Z))
Homo sapiens, Harmonizome dataset HMDB Metabolites of Enzymes

Link: http://www.hmdb.ca/metabolites/HMDB53995
Set type: metabolite
Association: protein-metabolite associations by manual literature curation
Measurement: association by literature curation

Genes (34):
- APOA1 (apolipoprotein A1)
- APOA4 (apolipoprotein A4)
- APOA5 (apolipoprotein A5)
- APOB (apolipoprotein B)
- APOC3 (apolipoprotein C3)
- APOE (apolipoprotein E)
- CD36 (CD36 molecule (CD36 blood group))
- CEL (carboxyl ester lipase)
- CES1 (carboxylesterase 1)
- CETP (cholesteryl ester transfer protein)
- CPT1A (carnitine palmitoyltransferase 1A)
- CPT1B (carnitine palmitoyltransferase 1B)
- CPT2 (carnitine palmitoyltransferase 2)
- DGAT1 (diacylglycerol O-acyltransferase 1)
- DGAT2 (diacylglycerol O-acyltransferase 2)
- LIPA (lipase A, lysosomal acid type)
- LIPC (lipase C, hepatic type)
- LIPE (lipase E, hormone sensitive type)
- LIPF (lipase F, gastric type)
- LIPG (lipase G, endothelial type)
- LPL (lipoprotein lipase)
- MGLL (monoglyceride lipase)
- MOGAT1 (monoacylglycerol O-acyltransferase 1)
- MOGAT2 (monoacylglycerol O-acyltransferase 2)
- MOGAT3 (monoacylglycerol O-acyltransferase 3)
- MTTP (microsomal triglyceride transfer protein)
- P4HB (prolyl 4-hydroxylase subunit beta)
- PLB1 (phospholipase B1)
- PNLIP (pancreatic lipase)
- PNLIPRP1 (pancreatic lipase related protein 1)
- PNLIPRP2 (pancreatic lipase related protein 2 (gene/pseudogene))
- PNPLA3 (patatin like domain 3, 1-acylglycerol-3-phosphate O-acyltransferase)
- PNPLA4 (patatin like domain 4, phospholipase and triacylglycerol lipase)
- SLC27A1 (solute carrier family 27 member 1)
